Organism: Homo sapiens
Source: Harmonizome dataset GeneRIF Biological Term Annotations
Set type: biological term
Association: gene-biological term associations from literature-supported statements describing functions of genes
Measurement: association by literature curation

Genes (10):
CASP8, CFLAR, FAS, FASLG, FOSB, FOXP3, JUN, PIK3CA, ROCK1, TNFSF10

Gene list: cd95l
